Organism: Xenopus tropicalis
Source: Gene Ontology annotations
Aspect: biological process
Evidence codes: IBA biological aspect of ancestor

Genes annotated directly (3):
- fshb (follicle stimulating hormone subunit beta): involved in, IBA
- lhb (luteinizing hormone subunit beta): involved in, IBA
- lhcgr (luteinizing hormone/choriogonadotropin receptor): involved in, IBA

Further genes annotated to more specific terms (1):
- fshr (follicle stimulating hormone receptor)

GO term: ovarian follicle development
The process whose specific outcome is the progression of the ovarian follicle over time, from its formation to the mature structure.
Identifier: GO:0001541
Parent terms: is a animal gross anatomical part developmental process; part of female gonad development
Child terms with annotated genes: follicle-stimulating hormone signaling pathway (2)
